Gene list: 18288381-Table1
Species: Homo sapiens
Database: Harmonizome dataset GeneSigDB Published Gene Signatures
Study: PMID:18288381
Link: http://genesigdb.org/genesigdb/signaturedetail.jsp?signatureId=18288381-Table1
Set type: PubMedID
Association: gene-PubMedID associations by PubMedID of publication reporting gene signature
Measurement: association by data aggregation

Genes (9):
- CPVL (carboxypeptidase vitellogenic like)
- IGKC (immunoglobulin kappa constant)
- JCHAIN (joining chain of multimeric IgA and IgM)
- LTBP2 (latent transforming growth factor beta binding protein 2)
- MYH11 (myosin heavy chain 11)
- PLPP3 (phospholipid phosphatase 3)
- RARRES1 (retinoic acid receptor responder 1)
- SYNPO2 (synaptopodin 2)
- TAGLN (transgelin)
